Phenotype: decreased rhombomere 5 size
Species: Mus musculus
Database: Mouse Genome Informatics, Mammalian Phenotype annotations of single-gene genotypes
Description: reduced size of the fifth transiently divided segment of the developing rhombencephalon; rhombomeres are lineage restricted, express different genes from one another, and adopt different developmental fates; rhombomeres are numbered in caudal to rostral order
Identifier: MP:0012801
Synonyms: reduced rhombomere 5 size
Parent terms: is a abnormal rhombomere 5 morphology

Genes whose perturbation gives this phenotype (3):
- Hoxa1 (homeobox A1): Hoxa1<tm1Ipc>/Hoxa1<tm1Ipc> PMID:8102800
- Zic2 (zinc finger protein of the cerebellum 2): Zic2<Ku>/Zic2<Ku> PMID:14651926
- Egr2 (early growth response 2): Egr2<tm1Pch>/Egr2<tm1Pch> PMID:9102308
